developmental and epileptic encephalopathy 110
Danio rerio, Alliance of Genome Resources disease annotations

A developmental and epileptic encephalopathy characterized by profound global developmental delay and hypotonia apparent in infancy followed by onset of seizures in the first months or years of life that has material basis in homozygous or compound heterozygous mutation in the CACNA2D1 gene on chromosome 7q21.

Identifier: DOID:0070395
Synonyms: CACNA2D1-RELATED CONDITION; DEE110; early infantile epileptic encephalopathy 110
Parent terms: is a autosomal recessive disease; is a developmental and epileptic encephalopathy
Evidence codes: IEA electronic annotation

Associated genes (1):
- cacna2d1a (calcium voltage-gated channel auxiliary subunit alpha2delta 1a): implicated via orthology, IEA based on CACNA2D1 (Hsa)
